# MICROPHTHALMIA, ISOLATED 1

Organism: Homo sapiens
Source: DisGeNET, all sources
Class: Disease or Syndrome

Score 0.3 or more (7):
- ALDH1A3 (aldehyde dehydrogenase 1 family member A3)
- SIX6 (SIX homeobox 6)
- OTX2 (orthodenticle homeobox 2)
- SOX2 (SRY-box transcription factor 2)
- GDF3 (growth differentiation factor 3)
- RAX (retina and anterior neural fold homeobox)
- VSX2 (visual system homeobox 2)

Score 0.1 to 0.3 (1):
PRSS56

UMLS: C1855052
